Organism: Bos taurus
Source: Gene Ontology annotations
Aspect: biological process
Evidence codes: IBA biological aspect of ancestor; IEA electronic annotation; ISS sequence or structural similarity

Genes annotated directly (8):
- A0A3Q1M3R3: involved in, IEA
- CLDN10 (claudin 10): involved in, IBA
- CLDN15 (claudin 15): involved in, IEA; ISS; IBA
- CLDN16 (claudin 16): involved in, ISS; IBA; IEA
- CLDN17 (claudin 17): involved in, IEA
- CLDN19 (claudin 19): involved in, IBA; IEA
- CLDN2 (claudin 2): involved in, ISS; IBA
- CLDN4 (claudin 4): involved in, ISS; IBA

GO term: paracellular transport
The directed movement of substance through the space in between adjacent cells, rather than through the cells themselves.
Identifier: GO:0160184
Parent terms: is a transport
